Organism: Homo sapiens
Source: miEAA, miRTarBase mature

microRNAs (79):
hsa-miR-5047, hsa-miR-6825-5p, hsa-miR-526b-3p, hsa-miR-6760-5p, hsa-miR-450a-2-3p, hsa-miR-3612, hsa-miR-30b-3p, hsa-miR-1343-5p, hsa-miR-20a-5p, hsa-miR-6130, hsa-miR-4756-5p, hsa-miR-4779, hsa-miR-106b-5p, hsa-miR-1207-3p, hsa-miR-4514, hsa-miR-3150a-3p, hsa-miR-4633-3p, hsa-miR-519d-3p, hsa-miR-765, hsa-miR-1301-3p, hsa-miR-6797-5p, hsa-miR-93-5p, hsa-miR-6785-5p, hsa-miR-4739, hsa-miR-1827,
hsa-miR-2110, hsa-miR-650, hsa-miR-6133, hsa-miR-6799-5p, hsa-miR-4692, hsa-miR-940, hsa-miR-519b-3p, hsa-miR-6129, hsa-miR-939-5p, hsa-miR-920, hsa-miR-3689c, hsa-miR-7106-5p, hsa-miR-4441, hsa-miR-4300, hsa-miR-3944-5p, hsa-miR-5591-5p, hsa-miR-6857-5p, hsa-miR-6754-5p, hsa-miR-6891-5p, hsa-miR-3175, hsa-miR-4660, hsa-miR-1-3p, hsa-miR-149-3p, hsa-miR-124-3p, hsa-miR-6726-5p,
hsa-miR-6794-5p, hsa-miR-1273h-5p, hsa-miR-6808-5p, hsa-miR-7-5p, hsa-miR-3689a-3p, hsa-miR-6810-5p, hsa-miR-4510, hsa-miR-4728-5p, hsa-miR-4716-3p, hsa-miR-6780a-5p, hsa-miR-1249-5p, hsa-miR-6127, hsa-miR-4695-5p, hsa-miR-519c-3p, hsa-miR-1910-3p, hsa-miR-6500-5p, hsa-miR-6883-5p, hsa-miR-106a-5p, hsa-miR-6893-5p, hsa-miR-4270, hsa-miR-6763-5p, hsa-miR-3689b-3p, hsa-miR-17-5p, hsa-miR-1321, hsa-miR-6511a-5p,
hsa-miR-3192-5p, hsa-miR-20b-5p, hsa-miR-519a-3p, hsa-miR-6779-5p

microRNA set: NBL1
